Organism: Homo sapiens
Source: Harmonizome dataset GO Biological Process Annotations
Set type: biological process
Association: gene-biological process associations from curated gene annotations
Measurement: association by literature curation

Genes (19):
- ADAM10 (ADAM metallopeptidase domain 10)
- ADAM17 (ADAM metallopeptidase domain 17)
- ADAM8 (ADAM metallopeptidase domain 8)
- AIF1 (allograft inflammatory factor 1)
- CCL20 (C-C motif chemokine ligand 20)
- CCL21 (C-C motif chemokine ligand 21)
- CCL5 (C-C motif chemokine ligand 5)
- CCR2 (C-C motif chemokine receptor 2)
- CXCL10 (C-X-C motif chemokine ligand 10)
- CXCL12 (C-X-C motif chemokine ligand 12)
- CXCL13 (C-X-C motif chemokine ligand 13)
- FADD (Fas associated via death domain)
- PYCARD (PYD and CARD domain containing)
- S100A7 (S100 calcium binding protein A7)
- TMEM102 (transmembrane protein 102)
- TNFRSF14 (TNF receptor superfamily member 14)
- TNFSF14 (TNF superfamily member 14)
- WNT5A (Wnt family member 5A)
- XCL1 (X-C motif chemokine ligand 1)

Gene set: positive regulation of t cell migration
Any process that activates or increases the frequency, rate or extent of T cell migration. (Gene Ontology, GO_2000406)
Link: http://amigo.geneontology.org/amigo/term/GO:2000406
